# pak3

Organism: Homo sapiens
Source: Harmonizome dataset GeneRIF Biological Term Annotations
Set type: biological term
Association: gene-biological term associations from literature-supported statements describing functions of genes
Measurement: association by literature curation

p21 protein (Cdc42/Rac)-activated kinase 3. PAK proteins are critical effectors that link Rho GTPases to cytoskeleton reorganization and nuclear signaling. PAK proteins, a family of serine/threonine p21-activating kinases, serve as targets for the small GTP binding proteins Cdc42 and RAC and have been implicated in a wide range of biological activities. The protein encoded by this gene forms an activated complex with GTP-bound RAS-like (P21), CDC2 and RAC1 proteins which then catalyzes a variety of targets. This protein may be necessary for dendritic development and for the rapid cytoskeletal reorganization in dendritic spines associated with synaptic plasticity. Defects in this gene are the cause of non-syndromic mental retardation X-linked type 30 (MRX30), also called X-linked mental retardation type 47 (MRX47). Alternatively spliced transcript variants encoding different isoforms have been identified. [provided by RefSeq, Jul 2008] (NCBI Entrez Gene Database, 5063)

Genes (4):
PAK3 JUN NCK2 CDC42
